Organism: Xenopus tropicalis
Source: Alliance of Genome Resources disease annotations
Evidence codes: IEA electronic annotation

Associated genes (1):
- chrnd (cholinergic receptor, nicotinic delta): implicated via orthology, IEA based on CHRND (Hsa), Chrnd (Mmu)

Disease: congenital myasthenic syndrome 3A
A congenital myasthenic syndrome characterized by autosomal dominant inheritance of postsynaptic neuromuscular junction defects resulting in prolonged synaptic currents and early-onset progressive muscle weakness that has material basis in heterozygous mutation in the CHRND gene on chromosome 2q37.
Identifier: DOID:0110666
Synonyms: CMS3A; congenital myasthenic syndrome 3A, slow-channel
Parent terms: is a autosomal dominant disease; is a congenital myasthenic syndrome
